erythrocyte development (GO:0048821)
Mus musculus, miEAA, GO Annotations indirect mature

microRNAs (70):
mmu-miR-568, mmu-miR-34b-5p, mmu-miR-1967, mmu-miR-15a-5p, mmu-miR-133a-3p, mmu-miR-409-3p, mmu-miR-181a-5p, mmu-miR-200b-3p, mmu-miR-1897-3p, mmu-miR-499-5p, mmu-miR-26a-5p, mmu-miR-741-3p, mmu-miR-190a-5p, mmu-miR-155-5p, mmu-miR-208a-3p, mmu-miR-3110-5p, mmu-miR-3087-3p, mmu-miR-5125, mmu-miR-3470a, mmu-miR-379-5p, mmu-miR-1a-3p, mmu-miR-290a-5p, mmu-miR-223-3p, mmu-miR-5127, mmu-miR-145a-5p,
mmu-miR-669f-3p, mmu-miR-132-3p, mmu-miR-1839-5p, mmu-miR-136-5p, mmu-miR-466i-3p, mmu-miR-495-3p, mmu-miR-292a-5p, mmu-miR-146a-5p, mmu-miR-1981-5p, mmu-miR-124-3p, mmu-miR-684, mmu-miR-188-5p, mmu-miR-709, mmu-miR-1192, mmu-miR-1193-5p, mmu-miR-3071-5p, mmu-miR-3085-3p, mmu-miR-804, mmu-miR-362-3p, mmu-miR-125b-1-3p, mmu-miR-219a-5p, mmu-miR-145b, mmu-miR-34a-5p, mmu-miR-127-3p, mmu-miR-467f,
mmu-miR-122-5p, mmu-miR-3108-5p, mmu-miR-34c-5p, mmu-miR-9-5p, mmu-miR-3064-5p, mmu-miR-582-5p, mmu-let-7b-5p, mmu-miR-205-5p, mmu-miR-298-5p, mmu-miR-1971, mmu-miR-329-3p, mmu-miR-377-3p, mmu-miR-3065-5p, mmu-miR-212-3p, mmu-miR-335-5p, mmu-miR-466f-3p, mmu-miR-712-5p, mmu-miR-3084-3p, mmu-miR-339-5p, mmu-miR-150-5p
